Structure: metencephalon alar plate
Species: Mus musculus
Database: Alliance of Genome Resources curated wild-type expression
Identifier: EMAPA:17073
Parent terms: is a hindbrain alar plate; part of metencephalon lateral wall
Child terms with annotated genes: cerebellum primordium (227); metencephalon alar plate mantle layer (1); metencephalon alar plate ventricular layer (384); cerebellum (5339); metencephalon rest of alar plate (78); rhombic lip (68)
Aspect: anatomical structure
Further genes annotated only to more specific terms: 5357

Genes expressed here (22):
- Add2 (adducin 2): (TS23, RNA in situ) PMID:21267068
- Ascl1 (achaete-scute family bHLH transcription factor 1): (TS18, RNA in situ) PMID:11076756
- Btg2 (BTG anti-proliferation factor 2): (TS23, RNA in situ) PMID:21267068
- Ccl2 (C-C motif chemokine ligand 2): (TS23, RNA in situ) PMID:21267068
- Dennd6b (DENN domain containing 6B): (TS23, RNA in situ) PMID:21267068
- Dnajb5 (DnaJ heat shock protein family (Hsp40) member B5): (TS23, RNA in situ) PMID:21267068
- Dpyd (dihydropyrimidine dehydrogenase): (TS23, RNA in situ) PMID:21267068
- Ebf1 (early B cell factor 1): (TS20, immunohistochemistry) PMID:8756438
- Fgf15 (fibroblast growth factor 15): (TS19, RNA in situ) PMID:12915315
- Hes5 (hes family bHLH transcription factor 5): (TS21, RNA in situ) PMID:18498101
- Kcnj6 (potassium inwardly-rectifying channel, subfamily J, member 6): (TS22, RNA in situ) PMID:8630252
- Lpar2 (lysophosphatidic acid receptor 2): (TS23, RNA in situ) PMID:21267068
- Lypd1 (Ly6/Plaur domain containing 1): (TS23, RNA in situ) PMID:21267068
- Ms4a3 (membrane-spanning 4-domains, subfamily A, member 3): (TS20, immunohistochemistry) PMID:15704002; (TS18, immunohistochemistry) PMID:15704002
- Mtus2 (microtubule associated tumor suppressor candidate 2): (TS23, RNA in situ) PMID:21267068
- Nyap1 (neuronal tyrosine-phosphorylated phosphoinositide 3-kinase adaptor 1): (TS23, RNA in situ) PMID:21267068
- Otx2 (orthodenticle homeobox 2): (TS18, immunohistochemistry) PMID:9753681
- Pde10a (phosphodiesterase 10A): (TS23, RNA in situ) PMID:21267068
- Ppp6r2 (protein phosphatase 6, regulatory subunit 2): (TS23, RNA in situ) PMID:21267068
- Snca (synuclein, alpha): (TS20, immunohistochemistry) PMID:19885730
- Synpr (synaptoporin): (TS23, RNA in situ) PMID:21267068
- Usp22 (ubiquitin specific peptidase 22): (TS23, RNA in situ) PMID:21267068
